# actin filament organization (GO:0007015)

Organism: Caenorhabditis elegans
Source: WormEnrichr library GO Biological Process 2018
Set type: genes annotated to a Gene Ontology biological process

Genes (31):
- unc-22 (Twitchin;non-specific serine/threonine protein kinase)
- lev-11 (Levamisole resistant protein 11;Tropomyosin;Tropomyosin isoforms a/b/d/f;Tropomyosin isoforms c/e)
- hipr-1 (Huntington interacting protein related 1)
- unc-78 (Actin-interacting protein 1)
- aipl-1 (Anaphase-promoting complex subunit 4-like WD40 domain-containing protein)
- wve-1 (WH2 domain-containing protein;Wiskott-Aldrich syndrome protein family member)
- fln-1 (Calponin-homology (CH) domain-containing protein;FiLamiN (actin binding protein) homolog)
- Y65B4A.4 (uncharacterized protein)
- plst-1 (Calponin-homology (CH) domain-containing protein)
- tmd-2 (Tropomodulin)
- gex-3 (Membrane-associated protein gex-3)
- cas-2 (C-CAP/cofactor C-like domain-containing protein)
- rho-1 (Ras-like GTP-binding protein rhoA)
- unc-94 (Tropomodulin)
- cas-1 (Adenylyl cyclase-associated protein;C-CAP/cofactor C-like domain-containing protein)
- cdc-42 (Cell division control protein 42 homolog)
- pfn-3 (Profilin-3)
- pfn-2 (Profilin-2)
- mig-2 (Ras-related C3 botulinum toxin substrate 1;Signal recognition particle protein)
- tag-138 (ENTH domain-containing protein)
- unc-60 (Actin-depolymerizing factor 2)
- erm-1 (Moesin/ezrin/radixin homolog 1)
- ced-12 (Cell death abnormality protein 12)
- pat-10 (EF-hand domain-containing protein)
- Y18D10A.22 (pseudo)
- Y71H2AM.12 (Ras-related protein Rab-18)
- chw-1 (CHp/Wrch Rho-like protein homolog)
- crp-1 (Cdc-42 Related Protein)
- rac-2 (Ras-related protein rac-2)
- zoo-1 (Tight junction protein ZO-1)
- nab-1 (Neurabin-1)
